GO term: blood coagulation
Species: Xenopus laevis
Database: Gene Ontology annotations
Description: The sequential process in which the multiple coagulation factors of the blood interact, ultimately resulting in the formation of an insoluble fibrin clot; it may be divided into three stages: stage 1, the formation of intrinsic and extrinsic prothrombin converting principle; stage 2, the formation of thrombin; stage 3, the formation of stable fibrin polymers.
Identifier: GO:0007596
Synonyms: blood clotting
Parent terms: is a hemostasis; is a coagulation; part of wound healing
Child terms with annotated genes: platelet activation (10)
Aspect: biological process
Evidence codes: IEA electronic annotation

Genes annotated directly: acts upstream of or within, IEA (47):
angpt1.L, angptl6.L, il10rb.L, proc.S, f10.L, tfpi2.S, f2rl2.L, p2ry12.S, proz.L, angptl4.S, angptl2.L, f2.S, f2rl2.S, angptl1.S, f3.L, serpind1.S, fgb.S, f2.L, fga.S, habp2.L, angpt2.L, angpt2.S, f9.S, fgg.L, angptl6.S,
f2rl1.L, fgg.S, angpt1.S, serpind1.L, f3.S, tfpi2.L, f2rl3.L, angptl5.L, f7.S, angptl7.L, fgb.L, p2ry12.L, fga.L, f2r.S, fgl1b.L, f2rl1.S, f9.L, angptl1.L, fgl1a.L, angptl7.S, angptl2.S, f2r.L

Further genes annotated to more specific terms (3):
- adra2c.L (adrenoceptor alpha 2C L homeolog)
- p2ry1.L (purinergic receptor P2Y, G-protein coupled, 1 L homeolog)
- p2ry1.S (purinergic receptor P2Y, G-protein coupled, 1 S homeolog)
